Organism: Pseudomonas aeruginosa PAO1
Source: Gene Ontology annotations
Aspect: biological process
Evidence codes: IMP mutant phenotype

Genes annotated directly (7):
- PA1242 (hypothetical protein): involved in, IMP PMID:24376018
- amrZ (alginate and motility regulator Z): involved in, IMP PMID:24603766
- aceA (isocitrate lyase): involved in, IMP PMID:23363478
- ampR (transcriptional regulator AmpR): involved in, IMP PMID:22479525
- cbrA (two-component sensor CbrA): involved in, IMP PMID:21169488
- mvaT (transcriptional regulator MvaT): involved in, IMP PMID:15090530
- algB (two-component response regulator AlgB): involved in, IMP PMID:19168621

GO term: negative regulation of single-species biofilm formation on inanimate substrate
Any process that stops, prevents or reduces the frequency, rate or extent of single-species biofilm formation on inanimate substrate.
Identifier: GO:1900232
Synonyms: down regulation of single-species biofilm formation on inanimate substrate; down-regulation of single-species biofilm formation on inanimate substrate; downregulation of single-species biofilm formation on inanimate substrate
Parent terms: is a negative regulation of single-species biofilm formation; is a regulation of single-species biofilm formation on inanimate substrate
Regulates: negatively regulates single-species biofilm formation on inanimate substrate
